Organism: Rattus norvegicus
Source: Gene Ontology annotations
Aspect: biological process
Evidence codes: IBA biological aspect of ancestor; IEA electronic annotation; ISO sequence orthology

Genes annotated directly (3):
- Bace1 (beta-secretase 1): involved in, IEA; ISO
- Cstl1 (cystatin-like 1): involved in, IBA; IEA; ISO
- Mep1a (meprin A subunit alpha): acts upstream of or within, ISO | involved in, IBA; ISO

Genes annotated directly: involved in, ISO (4):
- Bace2 (beta-secretase 2)
- Adam17 (ADAM metallopeptidase domain 17)
- Casp1 (caspase 1)
- Adam10 (ADAM metallopeptidase domain 10)

Further genes annotated to more specific terms (32):
Furin Cma1 Atp6ap2 Ace Pcsk1 Ren Pcsk4 Anpep Ace3 Prep Disp1 Ero1b Ece2 Pcsk2 Pcsk5 P4hb Pcsk6 Mme Enpep Scg5 Ctsl Cpe Ace2 Ece1 Hid1
Yipf5 Cpa3 Slc30a8 Ins2 Pcsk1n Prcp Corin

GO term: signaling receptor ligand precursor processing
The cleavage of a peptide bond in a precursor form of a signaling receptor ligand, resulting in the mature (active) form of the ligand.
Identifier: GO:0140448
Parent terms: is a protein processing
Child terms with annotated genes: peptide hormone processing (33); neuropeptide processing (1); cytokine precursor processing (5)
